regulation of voltage-gated sodium channel activity
Homo sapiens, Gene Ontology annotations

Any process that modulates the frequency, rate or extent of voltage-gated sodium channel activity.

Identifier: GO:1905150
Synonyms: regulation of voltage gated sodium channel activity; regulation of voltage-dependent sodium channel activity; regulation of voltage-gated sodium ion channel activity; regulation of voltage-sensitive sodium channel
Parent terms: is a regulation of sodium ion transmembrane transporter activity
Child terms with annotated genes: positive regulation of voltage-gated sodium channel activity (2)
Aspect: biological process
Evidence codes: IMP mutant phenotype

Genes annotated directly (1):
- FGF12 (fibroblast growth factor 12): involved in, IMP PMID:27164707

Further genes annotated to more specific terms (2):
- FGF13 (fibroblast growth factor 13)
- SCN1B (sodium voltage-gated channel beta subunit 1)
